IPCEF1 (Homo sapiens): relations recorded in MSigDB transcription factor motif sets

IPCEF1 has its expression controlled by ELF1; GATA1; MECOM; REPIN1.